# 16191192-Table2

Organism: Homo sapiens
Source: Harmonizome dataset GeneSigDB Published Gene Signatures
Set type: PubMedID
Association: gene-PubMedID associations by PubMedID of publication reporting gene signature
Measurement: association by data aggregation

Genes (66):
AQP3 BCL3 BID BIRC2 CCL20 CCN2 CD83 CFB CHRNB4 CLEC11A CXCL1 CXCL2 CXCL3 CXCL8 CYB5A DLX2 DUSP4 ECE1 EFNA1 F2RL1 FST GCH1 GFPT2 HBE1 HES1
HLA-DMB ICAM1 IFI35 IFNGR2 IL27RA IL32 IL6 IRF1 ITGB5 KCNG1 KLRC2 KLRC3 LGR5 MVP NFKB1 NFKB2 NFKBIA NFKBIE OLFML2A PLAU PPP1R3C PSMB9 PTGES PTGS2 REL
RELB SDC4 SLC7A2 SOD2 TAGLN TAP1 TAPBP TIMP2 TNF TNFAIP2 TNFAIP3 TNIP1 TRAF1 TRAF2 TRAF3 TRIM16

Study: PMID:16191192
Link: http://genesigdb.org/genesigdb/signaturedetail.jsp?signatureId=16191192-Table2
